# HS606T

Organism: Homo sapiens
Source: Harmonizome dataset CCLE Cell Line Gene CNV Profiles
Set type: cell line
Association: gene-cell line associations by copy number variation of gene across cell lines
Measurement: copy number variation by microarray

cell line derived from breast (Cancer Cell Line Encyclopedia)

High copy number (5):
- USP17L4 (ubiquitin specific peptidase 17 like family member 4)
- SLC35E2A (solute carrier family 35 member E2A (pseudogene))
- CDK11A (cyclin dependent kinase 11A)
- CDK11B (cyclin dependent kinase 11B)
- USP17L1 (ubiquitin specific peptidase 17 like family member 1)

Low copy number (28):
ARHGEF7, LCE3E, ARNT, LINC01387, TXK, DDC, MGAT5, NIPA2, CHN2, TEC, PLD5, RGS7, FMN2, FAM153A, HLA-DQA1, CCZ1B, SMYD3, DAOA, DAOA-AS1, NME7, ATP11AUN, PPP2R2C, CSMD3, CHIA, OBI1-AS1,
PDE1C, BCAT1, SLC38A9
